# protein serine/threonine kinase activator activity (GO:0043539)

Organism: Rattus norvegicus
Source: miEAA, GO Annotations indirect mature

microRNAs (12):
rno-let-7a-5p, rno-miR-1-3p, rno-miR-139-5p, rno-miR-181d-3p, rno-miR-19b-3p, rno-miR-206-3p, rno-miR-29a-3p, rno-miR-30a-5p, rno-miR-320-3p, rno-miR-378a-3p, rno-miR-494-3p, rno-miR-99a-5p
